interleukin-11 receptor activity
Macaca mulatta, Gene Ontology annotations

Combining with interleukin-11 and transmitting the signal from one side of the membrane to the other to initiate a change in cell activity.

Identifier: GO:0004921
Synonyms: IL-11 receptor activity; IL-11R
Parent terms: is a cytokine receptor activity
Aspect: molecular function
Evidence codes: IEA electronic annotation

Genes annotated directly (1):
- IL6ST (interleukin 6 cytokine family signal transducer): contributes to, IEA
